# GO0006491 n glycan processing

Organism: Homo sapiens
Source: miEAA, miRWalk GO mature

microRNAs (13):
hsa-miR-124-3p, hsa-miR-130b-3p, hsa-miR-142-3p, hsa-miR-149-5p, hsa-miR-155-5p, hsa-miR-16-5p, hsa-miR-21-5p, hsa-miR-222-3p, hsa-miR-26b-5p, hsa-miR-30a-5p, hsa-miR-320a-3p, hsa-miR-335-5p, hsa-miR-484
